# ripoptosome assembly

Organism: Sus scrofa
Source: Gene Ontology annotations
Aspect: biological process
Evidence codes: IEA electronic annotation

The aggregation, arrangement and bonding together of a set of components to form a ripoptosome, a protein complex whose formation can induce an extrinsic apoptotic signaling pathway or a necroptotic signaling pathway. The composition of this protein complex may depend on several factors including nature of the signal, cell type and more.

Genes annotated directly (1):
- RIPK1 (receptor interacting serine/threonine kinase 1): involved in, IEA

Further genes annotated to more specific terms (1):
- RIPK3 (receptor interacting serine/threonine kinase 3)

Identifier: GO:0097343
Parent terms: is a protein-containing complex assembly
Child terms with annotated genes: ripoptosome assembly involved in necroptotic process (2)
